glutamyl aminopeptidase activity
Rattus norvegicus, Gene Ontology annotations

Catalysis of the release of a N-terminal glutamate (and to a lesser extent aspartate) from a peptide.

Identifier: GO:0004230
Parent terms: is a aminopeptidase activity
Aspect: molecular function
Evidence codes: IEA electronic annotation; ISO sequence orthology; ISS sequence or structural similarity

Genes annotated directly (1):
- Enpep (glutamyl aminopeptidase): enables, IEA; ISS; ISO
